Gene group: Nucleotidyltransferases (NUTF)
Species: Drosophila melanogaster
Database: FlyBase gene groups
Identifier: FBgg0001243
Parent terms: subgroup of Phosphorus-containing group transferases (PCGTF)
Child terms with annotated genes: Cgas-like receptors (CGLR) (2); Dna polymerase catalytic subunits (DNAPOL-C) (9); Guanylyltransferases (GUTF) (4); Cytidylyltransferases (CYTF) (7); Adenylyltransferases (ADTF) (15); Rna polymerase catalytic subunits (RNAPOL-C) (20); Uridylyltransferases (URTF) (5); Unclassified nucleotidyltransferases (NUTF-U) (3)

Cgas-like receptors (CGLR) (2):
- cGlr1 (cGAS-like receptor 1)
- cGlr2 (cGAS-like receptor 2)

Dna polymerase catalytic subunits (DNAPOL-C) (9):
- Rev1 (DNA polymerase Rev1)
- PolD1 (DNA polymerase delta subunit 1)
- PolI (DNA polymerase iota)
- PolA1 (DNA polymerase alpha subunit 1)
- PolE1 (DNA polymerase epsilon subunit 1)
- PolH (DNA polymerase eta)
- PolZ1 (DNA polymerase zeta subunit 1)
- PolQ (DNA polymerase theta)
- PolG1 (DNA polymerase gamma subunit 1)

Guanylyltransferases (GUTF) (4):
CG3552, Gmppb, mRNA-cap, THG

Cytidylyltransferases (CYTF) (7):
- Csas (CMP-sialic acid synthase)
- Pcyt2 (Phosphocholine cytidylyltransferase 2)
- Cds (CDP-diacylglycerol synthase)
- CG33331 (uncharacterized protein)
- CG2100 (uncharacterized protein)
- Pect (Phosphoethanolamine cytidylyltransferase)
- Pcyt1 (Phosphocholine cytidylyltransferase 1)

Adenylyltransferases (ADTF) (15):
CG46385 cin Fic Flad1 Flad2 Gld2 hrg MTPAP Nmnat Papss Ppat-Dpck Trf4-1 Trf4-2 Uba4 wisp

Rna polymerase catalytic subunits (RNAPOL-C) (20):
Polr1H, Polr2I, Polr2A, Polr2J, Polr2F, Polr2E, Polr1A, Polr2L, Polr1B, Prim1, Polr3A, Polr1D, Polr2C, Polr3K, Polr3B, Polr2H, Polr2K, PolrMT, Polr1C, Polr2B

Uridylyltransferases (URTF) (5):
mmy mkg-p Tailor UGP Galt

Unclassified nucleotidyltransferases (NUTF-U) (3):
PNPase, Rev1, Tcs1
